Organism: Homo sapiens
Source: Harmonizome
Protein domains predicted for gene products based on sequence similarity to known domain signatures

Synaptopodin: SYNPO
Protein QIL1: MICOS13
DJ-1: PARK7
Endomucin: EMCN
Protein jagunal: JAGN1
NUC129: NOL7
Neurabin-1: PPP1R9A
Anamorsin: CIAPIN1
Endosulphine: ARPP19, ENSA
Smoothelin: SMTN
APJ receptor: APLNR
Protein TESPA1: TESPA1
Transgelin-3: TAGLN3
Nesprin-4: SYNE4
Calretinin: CALB2
Protein GAPT: GAPT
Cappuccino: BCAS4, BLOC1S4
PADR1: PARP1
Claudin-9: CLDN9
TROVE: TEP1, RO60
COQ9: COQ9
  coenzyme Q9. This locus represents a mitochondrial ubiquinone biosynthesis gene. The encoded protein is likely necessary for biosynthesis of coenzyme Q10, as mutations at this locus have been associated with autosomal-recessive neonatal-onset primary coenzyme Q10 deficiency.[provided by RefSeq, Sep 2010] (NCBI Entrez Gene Database, 57017)
XAP5 protein: FAM50A, FAM50B
Claudin-1: CLDN1
Geminin: GMNN
Otopetrin: OTOP1, OTOP2, OTOP3
FAM92 protein: CIBAR1, CIBAR2
Nucleobindin-2: NUCB2
FAM70 protein: TMEM255A, TMEM255B
Protein HEG: HEG1
Astrotactin: ASTN1, ASTN2

Collection: InterPro Predicted Protein Domain Annotations
